GO term: regulation of autophagosome assembly
Species: Macaca mulatta
Database: Gene Ontology annotations
Description: Any process that modulates the frequency, rate or extent of autophagosome assembly.
Identifier: GO:2000785
Synonyms: regulation of autophagic vacuole assembly; regulation of autophagosome biosynthesis; regulation of autophagosome formation
Parent terms: is a regulation of vacuole organization; is a regulation of organelle assembly
Regulates: regulates autophagosome assembly
Child terms with annotated genes: negative regulation of autophagosome assembly (10); positive regulation of autophagosome assembly (20)
Aspect: biological process
Evidence codes: IBA biological aspect of ancestor; IEA electronic annotation

Genes annotated directly (3):
- TBC1D12 (TBC1 domain family member 12): involved in, IBA
- RNF5 (ring finger protein 5): involved in, IBA
- TBC1D14 (TBC1 domain family member 14): involved in, IBA; IEA

Genes annotated directly: involved in, IEA (7):
- CHEK2 (checkpoint kinase 2)
- C9orf72 (C9orf72-SMCR8 complex subunit)
- MTMR3 (myotubularin related protein 3)
- IFT20 (intraflagellar transport 20)
- MTOR (mechanistic target of rapamycin kinase)
- UBQLN2 (ubiquilin 2)
- PIKFYVE (phosphoinositide kinase, FYVE-type zinc finger containing)

Further genes annotated to more specific terms (29):
- FEZ1 (fasciculation and elongation protein zeta 1)
- RAB3GAP2 (RAB3 GTPase activating non-catalytic protein subunit 2)
- LRRK2 (leucine rich repeat kinase 2)
- PIP4K2C (phosphatidylinositol-5-phosphate 4-kinase type 2 gamma)
- SCFD1 (sec1 family domain containing 1)
- SNX30 (sorting nexin family member 30)
- FEZ2 (fasciculation and elongation protein zeta 2)
- TMEM39A (transmembrane protein 39A)
- WIPI1 (WD repeat domain, phosphoinositide interacting 1)
- SNX18 (sorting nexin 18)
- TRIM32 (tripartite motif containing 32)
- MOAP1 (modulator of apoptosis 1)
- PIP4K2B (phosphatidylinositol-5-phosphate 4-kinase type 2 beta)
- PINK1 (PTEN induced kinase 1)
- SMCR8 (SMCR8-C9orf72 complex subunit)
- LRSAM1 (leucine rich repeat and sterile alpha motif containing 1)
- RAB3GAP1 (RAB3 GTPase activating protein catalytic subunit 1)
- ATG2A (autophagy related 2A)
- PIP4K2A (phosphatidylinositol-5-phosphate 4-kinase type 2 alpha)
- PHF23 (PHD finger protein 23)
- ATM (ATM serine/threonine kinase)
- USP33 (ubiquitin specific peptidase 33)
- SH3GLB1 (SH3 domain containing GRB2 like, endophilin B1)
- MTM1 (myotubularin 1)
- SEC22B (SEC22 homolog B, vesicle trafficking protein)
- RALB (RAS like proto-oncogene B)
- SNX4 (sorting nexin 4)
- WDR45 (WD repeat domain 45)
- SNX7 (sorting nexin 7)
